# increased mitochondrial-associated microtubule fraction during mitotic interphase

Organism: Schizosaccharomyces pombe
Source: PomBase single-locus phenotype annotations

A mitochondrion distribution phenotype observed during mitotic interphase in which the length fraction of cytoplasmic microtubules that is bound to mitochondria is increased with respect to the wild type.

Genes whose perturbation gives this phenotype (1):
- dnm1 (dynamin-related GTPase Dnm1): dnm1delta (deletion, microscopy) PMID:36633091

Identifier: FYPO:0009002
Parent terms: is a abnormal intracellular mitochondrion distribution
